Set: MP:0000493 rectal prolapse
Species: Mus musculus
Database: Enrichr library MGI Mammalian Phenotype 2017
Set type: genes associated with a phenotype

Genes (27):
Abl1, Agr2, Ahr, Apc, Efemp1, Errfi1, Frem1, Gnai2, Hoxd13, Il10, Il2, Il6st, Jak3, Krt8, Loxl1, Ltbp4, Mark2, Mgat2, Muc2, Nfil3, Plau, Plg, Rad23b, Raph1, Slc26a3,
Tcra, TP63
